Organism: Macaca mulatta
Source: Gene Ontology annotations
Aspect: biological process
Evidence codes: IBA biological aspect of ancestor; IEA electronic annotation

Genes annotated directly (7):
- CHI3L1 (chitinase 3 like 1): involved in, IBA
- CHI3L2 (chitinase 3 like 2): involved in, IBA
- CHIA (chitinase acidic): involved in, IBA; IEA
- CHIT1 (chitinase 1): involved in, IEA; IBA
- CTBS (chitobiase): involved in, IBA; IEA
- LOC703284 (acidic mammalian chitinase): involved in, IEA
- OVGP1 (oviductal glycoprotein 1): involved in, IBA

GO term: chitin catabolic process
The chemical reactions and pathways resulting in the breakdown of chitin, a linear polysaccharide consisting of beta-(1->4)-linked N-acetyl-D-glucosamine residues.
Identifier: GO:0006032
Synonyms: beta-1,4-linked N-acetylglucosamine catabolic process; beta-1,4-linked N-acetylglucosamine catabolism; chitin breakdown; chitin catabolism; chitin degradation
Parent terms: is a aminoglycan catabolic process; is a chitin metabolic process; is a glucosamine-containing compound catabolic process
